# Depressive disorder

Organism: Homo sapiens
Source: DisGeNET, all sources
Class: Mental or Behavioral Dysfunction

Score 0.3 or more (293):
SLC6A4, FGFR1, SOD1, BDNF, CRH, NR3C1, IL6, KCNK2, MTHFR, NPY, PTGS2, S100A10, DISC1, TPH2, POMC, GSK3B, CNR2, HTR7, RELN, GLO1, COMT, DRD2, HTR2A, SNAP25, MT-CO2,
PON1, SLC18A2, PER2, PSEN1, GABRB3, GRIN2A, PER3, HTT, WFS1, AR, ATP1A3, CNR1, CREB1, CRHR1, CYP2D6, ACE, DRD4, DUSP6, ESR1, FKBP5, GAD1, GRN, GRIN2B, HCRT, HTR1A,
HTR2C, IGF1, IL1B, IL18, IDO1, LEP, MAOA, NR3C2, NTRK2, OPRK1, OXTR, P2RX7, ABCB1, PRNP, S100B, SLC6A2, SLC6A3, TAC1, TNF, TPH1, VEGFA, FGF17, SGCE, ARTN, GAL,
IL1A, REN, CLOCK, CACNA1C, CYP2C19, FGF2, GRIA1, CXCL8, NGF, NOS1, ALB, PDE4A, PCLO, BICC1, AKT1, BMAL1, DRD3, GABPA, GFAP, GNB3, HP, HTR1B, NOS2, TNFRSF1A, BRCA1,
HTR3A, MAOB, NOS3, PDE4B, MAPK3, FTO, CHRM2, CHRNA4, DBH, DRD1, RORA, STAT3, TGFB1, TNFRSF1B, VGF, HOMER1, CARTPT, ADCY7, ADORA2A, ADRA2A, AGT, APP, APRT, BCL2, CRY1,
CRY2, DPYSL2, DUSP1, GAP43, MCHR1, GRM7, NRG1, HSD11B1, HTR4, ATXN3, MTR, NCAM1, OPRM1, PDYN, SAT1, SLC1A2, TRH, DTNBP1, ADCY5, CAMK2A, CDKN2A, CHAT, CNTF, CRHBP, CRHR2,
FOS, GH1, GPX1, GRIA3, GSTM1, GTS, IFNA2, STMN1, NGFR, PDE1B, PMCH, RAC1, SLC18A1, SOD2, TACR1, TH, TTR, UCN, GALR2, TIMELESS, NRXN1, NR1D1, HDAC9, MED12, DCANP1,
ANKK1, DAOA, HCN1, NPS, ADCY8, ADCYAP1, ADCYAP1R1, ADRB1, GRK2, AQP4, ASMT, ATF3, CALM2, CDH13, CMKLR1, CSF3, DLG4, DPP4, EGR3, ACSL4, FOLH1, GABRA6, GLUL, GRIK3, GYPE,
HTR1D, IL6R, KCNJ6, LIF, LTA4H, M6PR, MC1R, MC4R, MIF, NTS, OAS2, OXT, PDE4D, PLA2G2A, PNOC, MAPK8, MAP2K5, PYY, RGS1, SYN1, TLE1, HTR3B, LGI1, HDAC6, DEAF1,
CPLX2, CPLX1, WWC1, AGO1, PEX5L, GHRL, SLCO1C1, DGCR8, SLC29A3, RNF123, PPP1R1B, DIXDC1, DAOA-AS1, TAAR6, MMAB, NPSR1, A2M, AANAT, ALK, ARRB2, ATF4, ATP2A2, BAG1, SERPINA6, CHRNA2,
CHRNB3, DGKB, DRD5, DUSP4, FGFR2, FTH1, FTL, GABRA3, GNB1, GRID1, GRM1, GRPR, GSK3A, GSTT1, HCRTR1, IMPA2, NEFM, NPAS2, NPY1R, PENK, PITX3, PPP3CC, PRKCI, SELP, SFRP1,
SLC1A1, SLC6A1, SRD5A1, TG, CHRNA6, HSPB3, TBX19, ARHGEF10, HDAC5, HPSE, STIP1, CADM1, FGF20, DKK4, FEV, ALG8, CSMD2, OR7D4

Score 0.1 to 0.3 (320):
SNCA, PIK3CA, MAPK1, FMR1, SMPD1, ARSA, GBA1, MAPT, MECP2, TCF4, ATP7B, HARS1, LIMK1, PDGFB, SLC2A1, PPARGC1A, PINK1, CBS, CPOX, CSF1R, DAO, DCTN1, ELN, EPHA4, ERBB4,
GCH1, GRIK2, GSN, GTF2I, KRAS, PAH, PFN1, POLG, PPP2R2B, PRKAR1A, PTEN, RFC2, RPS6KA3, ATXN2, SPAST, TACR3, TBP, UCHL1, XK, PLA2G6, GTF2IRD1, TMEM106B, CC2D1A, TWNK, EHMT1,
DNAJC5, USH1G, ADH1C, AGRP, ANG, SLC25A4, ANXA11, APOE, ARVCF, ATRX, AVP, OPN1SW, BCR, BCS1L, BMPR1A, CFAP410, CASR, CAT, CCNF, CECR, CLCN4, COL4A1, CP, CRKL, CRP,
CYP27A1, DGUOK, DNA2, DNMT1, TOR1A, EIF4G1, FGF8, FGF14, FLT4, FMO3, FUS, GABRA1, GABRG2, GATA3, GDNF, GLA, GLE1, GLUD2, GNA11, GNAS, GNRH1, GNRHR, GP1BB, GPR35, GRM5,
MSH6, HBB, HLA-DQA1, HLA-DQB1, HLA-DRB1, HMBS, HNMT, HNRNPA1, NDST1, IDUA, IFNA1, IFNA13, IFNG, IL10, ANOS1, KCNJ2, KISS1, KRT7, LIPA, LMNB1, LTBP3, EPCAM, SMCP, MLH1, MSH2,
MST1, MT-CO1, MT-CO3, MT-ND1, MT-ND4, MT-ND5, MT-ND6, MT-TF, MT-TH, MT-TL1, MT-TL2, MT-TN, MT-TQ, MT-TS1, MT-TS2, MT-TW, MYO7A, NEFH, NEK1, NOTCH3, NR4A2, OCRL, PAEP, PRKN, PDCD1,
PDGFRB, PIGC, PMS1, PMS2, PODXL, PON2, PON3, PPOX, PPT1, PRKACA, PRKCG, PRPH, PSAP, PTS, ALDH18A1, RPS20, RREB1, CLIP1, SARS1, ATXN8OS, ST3GAL3, SLC20A2, STAR, TAC3, TAL1,
TBX1, TGFBR2, THAS, TK2, HIRA, UFD1, USH2A, CLRN1, VCP, EZR, CLIP2, ALMS1, EPM2A, TUSC3, TAF15, PRSS12, JRK, STX16, CTSF, CRADD, SQSTM1, ENDOU, CACNA1H, CACNA1G, BAZ1B,
PKD2L1, AIP, USP8, XPR1, VAPB, AIMP1, ADIPOQ, HS6ST1, MED23, TECR, SNCAIP, SEC24C, MATR3, DNAJC6, FIG4, USH1C, OPTN, ABCA7, WARS2, CIB2, KDM5B, AFG3L2, POLG2, MAN1B1, PARK7,
ARSG, FAN1, UNC13A, TNIK, DNAJC13, WASHC4, ATP13A2, SIRT1, TARDBP, AMACR, FRRS1L, ATXN10, WHRN, CHMP2B, NSMF, GIGYF2, PTPN22, TBL2, MLH3, COQ2, SRPX2, HTRA2, REM1, DCPS, TBK1,
UBQLN2, RRM2B, SLC45A1, PDE11A, CRBN, TBC1D7, RSRC1, SCLY, TREM2, VPS13C, GDAP2, NSUN2, TTC19, CLN6, PHIP, MOCOS, MSTO1, LINS1, CHD7, WDR11, ATF7IP, VPS35, GLT8D1, ZC4H2, FMN2,
FERRY3, THOC2, JPH3, AARS2, KCNT1, PROK2, CDH23, SEMA4A, PCDH15, MBOAT7, FA2H, KCTD17, FBXO31, ARMC5, ZC3H14, PDZD7, PANK2, PGAP1, EDC3, COASY, LMAN2L, SPRY4, MED25, GPR101, C19orf12,
TRAPPC9, ADGRV1, CEP78, KISS1R, NLRP3, EXOSC6, LRRK2, METTL23, PROKR2, B3GALNT2, C9orf72, JMJD1C, COPD, NHLRC1, CHCHD10, CISD2, ATXN8, ECT, LINC02210-CRHR1, LOC110806262

Score below 0.1, mostly text-mined (1105):
ELK3, NFE2L2, SERPINE1, PRL, SGCA, FKBP4, IL17A, TSPO, GAD2, INSRR, PIK3CB, PIK3CD, PIK3CG, PVALB, SORT1, TLR4, TP53, WASF2, ACAD8, BDNF-AS, MTCO2P12, ARSD, CUX1, EGFR, IL2,
WASF1, KL, COPE, SIRT2, ACHE, AGTR1, DST, CSF2, CYP2B6, ESR2, FAAH, HMGB1, LAMC2, PAFAH1B1, PGC, CCL2, SHBG, TRPV1, YWHAE, GRAP2, ADAMTS2, SIGMAR1, C1QL1, CRTC1, SF3B1,
GDE1, TET2, EBPL, ASXL1, MCIDAS, MIR132, KLK3, BCHE, CASP1, MAPK14, CTNNB1, CYP19A1, DAPK1, ATN1, EPHB1, EPHB2, MTOR, IFNB1, IL4, IL13, MARS1, MMP9, NUCB2, P4HB, CNTN3,
CFP, PPARG, SST, BAG3, CYTIP, CRTAP, SDS, CIT, SYNE1, PLA2G15, ACSS2, SLA2, ACCS, UBXN11, ARSI, PSS, MIR1202, PERCC1, ACTB, ADRA1A, ADRA2B, AMD1, AMD1P2, FAS, ATM,
BMP1, BRS3, CALCA, CHM, CORT, CRK, CCN2, DIO1, LPAR1, EDNRA, EPO, FLNA, GCG, GPR42, GRIK4, HCRTR2, CFH, HSP90AA1, LCN2, LGALS3, LRP2, MFAP1, MMP2, MTNR1B, NTF3,
NTF4, P2RX4, PAM, PLA2G1B, PPARD, PROS1, PSMD9, RARA, S100A1, CCL3, SGK1, SSTR4, SULT1E1, TDO2, TERC, TIMP1, TIMP2, CLDN5, TNFAIP3, TNNI3, TTN, TXN, TYMS, AIMP2, APLN,
LPAR2, AHSA1, CXCR6, WDHD1, KLK8, NLRP1, TBC1D9, MCF2L, TGDS, TPSG1, RNF19A, POLDIP2, PYCARD, PADI1, SIAE, AHI1, SLC6A15, RETN, LXN, ACKR3, SLC17A7, PDIA2, OR2AG1, OPN5, MIR221,
STIN2-VNTR, SERPINA3, ABL1, ACTG1, ACTG2, ADH1B, AMH, AMY1A, AMY1B, AMY1C, APOA4, APOB, ATP12A, ATP4A, CCND1, BPI, SERPING1, CAD, CALR, CAMK2B, CAMP, CD38, CDKN1C, CTSC, CHRNB4,
CISH, CPE, CSTA, CYBB, CYP2C9, CYP3A4, DIO3, DLX4, DNASE1L3, EIF4E, EIF4EBP1, DMTN, ETV3, F2R, FOXO3, FOSB, MSTN, CBLIF, GLI3, GLP1R, GLS, GNAQ, GRIA2, GRIN1, GRIN2D,
GRM2, CXCL1, GYPA, HDAC2, HLA-B, HMOX1, HOXD13, HTR6, ICAM1, IDS, IFNAR1, IGF1R, IGF2, IL5, KDR, LGALS1, LIFR, LPP, MBP, MCL1, MEFV, MEN1, MPO, MT2A, NOTCH1,
NPPA, NRGN, OGG1, P2RX3, SERPINB2, SERPINF1, PEG3, PLAT, PLXNA2, PNN, PPARA, PTH, REST, RGS2, BRD2, TSPAN31, CCL4, CCL11, SRSF5, SMS, SULT1A1, TCN1, TERT, HSP90B2P, TST,
VDR, XBP1, YWHAZ, CNBP, ZMYM2, ST8SIA4, SRPX, BECN1, SELENBP1, SYT7, HGS, GPR50, NTN1, FHL5, MAGED1, BCAR1, PPM1F, NOS1AP, ABCC9, CEBPZ, RAPGEF3, RAPGEF4, CD160, ACOT7, MYT1L,
SYNM, DICER1, ARIH1, TSKU, B3GAT1, MORC1, DESI1, NANS, CCHCR1, DDIT4, TRIT1, IMPACT, SAGE1, NDRG2, GPR158, GER, GOLPH3, NOD2, DCLRE1C, MCPH1, TET1, IL33, OSR1, CD200R1, PLB1,
SLC35G1, TMPRSS6, DDX53, IFNL3, ACTBL2, MIR134, MIR137, MIR146A, MIR155, MDD1, POTEKP, POTEM, CCR2, AD10, TEMPS, LOC107987479, ABCA1, ACACA, ACR, ACOX1, ACTA2, ADAM10, ADCY1, ADM, PARP1,
ADRA2C, ADRB2, ADRB3, AP2B1, TLE5, AGTR2, APLNR, AHR, ALDH2, ALDH3A1, ALOX5, ALOX5AP, ALPL, AMPD1, AMPD3, AMT, ANK1, ANXA4, AOAH, APOA1, APOA2, FASLG, ARRB1, ASIP, ASPA,
ATP5F1A, ALDH7A1, ATP6V1B2, AVPR1A, AVPR1B, B2M, BAX, CFB, BGLAP, BMP6, BRCA2, BST1, C3, CA2, CA12, CACNA1E, SLC25A20, CALB1, CALB2, CALCR, CALD1, CALM1, CALM3, CAMK2G, CAPN1,
CAPN2, CAPS, RUNX1T1, KYAT1, CCK, KRIT1, FLVCR2, CD1A, CD6, MS4A1, CD36, CD81, CDK5, CDK6, CDK7, CDKN2C, CDR1, CFL1, AKR1C4, CHRM3, CHRNA5, CHRNB2, CLU, CNC2, COL9A1,
COL9A2, COL9A3, COMP, MAP3K8, COX4I1, COX8A, CPT1A, CR1, ATF2, CRYGD, CS, CSE1L, CSF1, CSPG4, CST3, CTLA4, CTNND1, CTRL, CX3CR1, CYB561, CYP2D7, CYP2E1, DBI, AKR1C2, GADD45A,
DDIT3, DDT, DECR1, DEFB1, DIAPH2, DIO2, DLD, DLX3, DNAH8, DNASE1, TSC22D3, E2F1, EDA, EDN1, EEF1B2P2, EEF2, EGF, EGR1, ELANE, ELAVL2, ELK1, ENG, EPHA5, STX2, ETFA,
ETS2, EYA1, EZH2, F3, FABP7, FANCD2, FAP, FAT1, FBLN2, FDPS, FES, FGD1, FGF9, FGF13, FGFR3, FHIT, FOXL1, FOXO1, FSHMD1A, NR5A1, ACKR1, GALC, GALR1, GC, GHSR,
GJA1, GCLC, GLI1, GPI, GPM6A, GPR17, GPER1, GPR39, FFAR1, GPT, GPX4, GRIA4, GRM3, GRM4, GRM8, CXCL2, GSTP1, GYPB, GYPC, H1-0, HBM, SERPIND1, HCLS1, HIF1A, HINT1,
SLC29A2, PRMT1, HSPA2, HSPA4, HSPA8, HSP90AB1, HTR1F, HTR5A, TNC, IRF8, IGFALS, IGFBP1, IGFBP2, IGFBP7, IL1RN, IL2RA, IL2RB, CXCR2, IL15, INS, INPPL1, INSR, IRF6, ISG20, ITGA9,
ITGB2, ITGB3, ITK, JAK2, KIT, KLK1, KTN1, LAD1, LBP, LDHA, LEPR, LGALS3BP, LIG3, LTA, LY6E, MARCKS, MXD1, MAG, MAP6, MARK3, MAX, MBNL1, MDH2, ME1, MEF2A,
MEIS1, KITLG, MKI67, TRPM1, MME, MMP7, MMP12, MOG, MPG, MSMB, MT3, MTHFD1, MTTP, MTRR, MUC1, MUSK, MUTYH, MVD, MYBPH, MYD88, NDUFS4, NELL1, NEFL, NF2, NFE2,
NFKB1, NHS, NOTCH2, NPC1, NPPC, NPTX2, NPY2R, NRAS, NRTN, NT5E, NTRK1, NTRK3, OAT, OCA2, TNFRSF11B, OPRL1, ORM1, OTX2, P2RX1, P2RX5, P2RY1, P2RY2, PAWR, PAX6, PCBD1,
SERPINA5, PCNA, PCNT, PDC, PDK1, PDPK1, PER1, PF4, PGD, PGF, PGR, SERPINA1, PIGR, PIK3R1, PITX2, PLA2G4A, PLAG1, PLAU, PLG, PLXNB1, PPBP, PPP1R3C, PPP2CA, PRCP, PRD,
PREP, PRKCB, MAP2K1, MAP2K7, PRLR, PSPN, WNK3, PSMC5, PSPH, PTGDS, PTGS1, PTPN4, RAP1A, RAPSN, REG1A, RGS7, RGS10, RNF5, RNH1, ROS1, RPL17, RPL34, RYR1, S100A8, S100A12,
SAA1, ATXN7, SCD, SCN8A, SCN10A, CCL5, CCL18, CCL24, SDHD, SELENOP, SFSWAP, ST3GAL4, SIM1, SKP2, SLC1A3, SLC2A4, SLC5A2, SLC6A8, SLC8A1, SLC9A1, SLC12A2, SLC16A1, SLCO2A1, SLC22A3, SNAI1,
SOAT1, SORL1, SOX2, SPINK1, SPOCK1, SRI, SREBF1, SRF, SRM, TRIM21, STAT1, STAT6, STXBP3, SULT2A1, ABCC8, VAMP7, SYP, TACR2, TAT, TBCA, TBX5, HNF1A, TCF3, TCF7L2, TCOF1,
TRD, TMBIM6, TFAP2B, TFF3, TGFA, TGFBR3, THOP1, TLR3, TLR5, HSP90B1, TRAF6, TRPC3, TSNAX, TSPYL1, PHLDA2, TWIST1, UBE2D1, UBE2I, UCP2, UGCG, UQCRB, VCAM1, VLDLR, WNT1, ZNF80,
FZD5, MANF, GHS, MAFK, FXR1, ARID1A, FZD1, FZD4, FZD6, MAD1L1, KLF11, GPR65, GALR3, RGS5, ENC1, HAT1, DEGS1, KMO, KHSRP, TNFSF11, SOCS1, DYNLL1, PEA15, TNFSF10, SUCLA2,
NRP1, CFLAR, MBD2, TRPA1, NOL3, F2RL3, ERDA1, RGN, P2RX6, SYNGR1, SLC33A1, GPR55, HMGN3, CD163, PPIG, COX5A, CDYL, AIM2, ATG5, ROCK2, CABP1, TBX4, GDF15, NPEPPS, EEF1E1,
CCL4L2, ISG15, FEZ1, WSCD2, KDM4A, BMS1, DAZAP2, KEAP1, ZBTB24, SV2A, CCS, CASP8AP2, ARL4C, BCAP31, ATP6AP2, ZNF197, RCL1, LHFPL6, ALYREF, RIDA, LILRB2, TNIP1, AKR1A1, RBM14, TOMM40,
FST, UNC13B, GLRX3, SLCO1B1, MYL12A, SLC12A7, CHL1, NES, CYSLTR1, WASF3, CYP46A1, MALT1, PNPLA6, UTS2, RAB40B, ADAMTS13, CACFD1, NUDT6, PSIP1, SLCO2B1, NLGN4Y, SEPHS1, P2RX2, SORCS3, PPRC1,
PEG10, MCF2L2, PHF8, KDM6B, SSPOP, NBEAL2, SIK2, ARC, NCS1, KCNH4, CABIN1, LPAR3, SMUG1, PDSS1, CD2AP, TSSK2, PANX1, NGEF, SPDEF, PRDX5, MTHFD1L, SOSTDC1, KANK2, LRIT1, TES,
CLEC4E, FGF21, SLC17A5, SMR3A, FGF22, NPTN, SIGLEC7, UQCRQ, CACYBP, IL37, DISC2, GPKOW, HPGDS, BHLHE22, RABGEF1, MCAT, APOBEC3C, FLVCR1, SETD2, PRSS50, CD274, PSAT1, A1CF, NXPH1, ZNF354C,
IL22, ITSN2, GEMIN4, DHH, AADAT, IGF2-AS, MZB1, NRN1, KCNK9, ZBTB7A, ATRAID, HACD3, SIRT6, INPP5K, MAP3K20, TREM1, TERF2IP, NLGN3, TOLLIP, KRT20, EPB41L4A-DT, CRLS1, NDE1, PGPEP1, MKS1,
LAMTOR1, CDCA8, APPL2, FBXW7, CHDH, PLXNA3, RNPC3, ENAH, TRERF1, CPAP, USE1, CTNNBL1, LTB4R2, CHPT1, PNPLA2, SLC4A10, RNF150, KIDINS220, NLGN2, STIM2, RNF213, GRHL3, SQOR, SIGIRR, SCPEP1,
LGR6, SLC5A7, GAS5, SRR, XYLT2, CIAO3, IL25, UBE2Z, GGCT, ASPSCR1, MMEL1, KREMEN2, CHPF, PPP1R3B, NEIL1, SHCBP1, CAMKMT, TNIP3, DHDDS, STN1, VCPIP1, ARMC9, ALPK1, WDR26, FLAD1,
PPP1R2C, LPAL2, ZBP1, TMX1, NDEL1, MAP1LC3B, ROPN1L, TSSK1B, CAPNS2, PPP1R9B, PTPN5, ABCC11, CREB3L1, DEPDC7, NLRP12, MUC16, OPN4, TP53INP1, MYL12B, CAVIN3, PRRT2, BATF2, MRGPRX3, MRGPRX4, SLC16A10,
RLN3, ANTXR2, TPPP2, INO80C, TSACC, KCNH8, GPR151, BPIFA2, TRIM69, RSS, NRG4, TICAM1, CREBRF, ABCA13, OTUD7A, OXER1, SGMS2, ZNF92, IDO2, NLRP6, CLYBL, DCP1B, GPRC6A, CACNA1G-AS1, PCSK9,
NEGR1, MRGPRX1, ASPM, NPAS4, STK32C, OR10A4, PGP, HCCAT5, NKPD1, RSPO1, BTBD8, STPG4, SNHG15, SCARA5, CELIAC2, CELIAC5, ASPNAT, TSPAN33, IGFBPL1, PWAR4, ENHO, MALAT1, ACF, CCL4L1, MUC21,
SMIM10L2A, SHC4, FENDRR, CIMT, MIRLET7B, MIRLET7C, MIRLET7D, MIRLET7E, MIR106B, MIR107, MIR142, MIR143, MIR18A, MIR182, MIR183, MIR192, MIR200A, MIR21, MIR27A, MIR29B1, MIR29B2, MIR29C, MIR301A, VN1R17P, GPR166P,
MIR133B, MIR330, MIR370, MIR382, MIR511, MIR202, MIR493, MIR499A, MIR503, SMIM10L2B, LINC00273, UCA1, TLX1NB, ZGLP1, MIR708, LINC02347, C20orf181, MIR1908, CASP12, RBM14-RBM4, TMX2-CTNND1, P2RX5-TAX1BP3, MIR4646, H3P12, MIR5695,
PGR-AS1, LOC102723971, CASC21, ERICD, H3P10

UMLS: C0011581
